Organism: Homo sapiens
Source: CellMarker 2.0
Tissue: Lateral ganglionic eminence
Condition: normal

Marker genes (1):
- FOXP1 (forkhead box P1): experiment (PMID 33958447)

Cell type: Medium spiny neuron(MSN), Lateral ganglionic eminence
Cell Ontology: CL:1001474
Papers: The coding and long noncoding single-cell atlas of the developing human fetal striatum. Science (New York, N.Y.) 2021 (PMID 33958447)
